Relations of Homo sapiens COX7A2L in MSigDB transcription factor motif sets, through Pathway Commons

COX7A2L has its expression controlled by AR; ESR1; ITGAL; NRF1.